# central nervous system (part 6 of 8)

Organism: Mus musculus
Source: Alliance of Genome Resources curated wild-type expression
Aspect: anatomical structure
Further genes annotated only to more specific terms: 8210

Genes expressed here, continued:
- Klf9: (TS17, RNA in situ) PMID:15618518
- Ptov1: (TS28, RNA in situ) PMID:15226823; (TS24, RNA in situ) PMID:15226823
- Celsr1: (TS16, RNA in situ) PMID:11850187
- Shroom3: (TS15, immunohistochemistry) PMID:25171888
- Ext1: (TS22, RNA in situ) PMID:14681479
- Bnip3l: (TS22, RNA in situ) PMID:14681479
- Pde5a: (TS22, RNA in situ) PMID:14681479
- Gcnt1: (TS22, RNA in situ) PMID:14681479
- Cyp46a1: (TS28, RNA in situ) PMID:15226823
- Zfyve16: (TS17, RNA in situ) PMID:15618518; (TS18, RNA in situ) PMID:15618518
- Dtx3 (deltex 3, E3 ubiquitin ligase): (TS17, RNA in situ) PMID:15618518
- Abcc4: (TS22, RNA in situ) PMID:14681479
- Cert1: (TS22, RNA in situ) PMID:14681479
- Acot2: (TS22, RNA in situ) PMID:14681479
- Pparg: (TS22, RNA in situ) PMID:14681479
- Trim10: (TS17, RNA in situ) PMID:15618518
- Stk40: (TS15, RNA in situ) PMID:15893606
- Hoxd8: (TS21, RNA in situ) PMID:15618518; (TS20, RNA in situ) PMID:1982431; 2 more
- Pde4dip: (TS28, RNA in situ) PMID:15226823; (TS22, RNA in situ) PMID:14681479
- Elk3: (TS22, RNA in situ) PMID:14681479; (TS18, RNA in situ) PMID:15618518; 2 more
- Trim27: (TS21, RNA in situ) PMID:15618518
- Rpsa: (TS28, RNA in situ) PMID:15226823
- Hpgds: (TS22, RNA in situ) PMID:14681479
- Ahcyl2 (S-adenosylhomocysteine hydrolase-like 2): (TS22, RNA in situ) PMID:14681479
- Neurog2: (TS15, RNA in situ) PMID:8948587; (TS15, RNA in situ) PMID:10357893; 2 more
- Zfp647: (TS18, RNA in situ) PMID:15618518; (TS17, RNA in situ) PMID:15618518
- Cxcl12: (TS22, RNA in situ) PMID:14681479
- Gap43: (TS15, RNA in situ) PMID:12106019; (TS14, RNA in situ) PMID:12106019; 1 more
- Notch2: (TS20, RNA in situ) PMID:11284963; (TS17, RNA in situ) PMID:11731257
- Clpb: (TS24, RNA in situ) PMID:15226823; (TS28, RNA in situ) PMID:15226823
- Nr1h4: (TS27, RNA in situ) PMID:15618518; (TS21, RNA in situ) PMID:15618518
- Rgmb: (TS22, RNA in situ) PMID:16032658
- Smarcb1: (TS21, RNA in situ) PMID:15618518; (TS17, RNA in situ) PMID:15618518; 1 more
- Smc1a: (TS21, RNA in situ) PMID:26206533; (TS22, RNA in situ) PMID:14681479; 1 more
- Gart: (TS22, RNA in situ) PMID:14681479
- Pgm2: (TS22, RNA in situ) PMID:14681479
- Ndufa12: (TS22, RNA in situ) PMID:14681479
- Kit: (TS22, RNA in situ) PMID:14681479; (TS17, RNA in situ) PMID:26238476; 1 more
- Eloa: (TS17, RNA in situ) PMID:15618518
- Arnt2: (TS27, RNA in situ) PMID:15618518; (TS25, RNA in situ) PMID:12502753; 3 more
- Atp2b4: (TS22, RNA in situ) PMID:14681479
- Otx1 (orthodenticle homeobox 1): (TS22, RNA in situ) PMID:14681479
- Pcp4: (TS22, RNA in situ) PMID:14681479
- Nif3l1: (TS17, RNA in situ) PMID:15618518
- Atp6v0e: (TS22, RNA in situ) PMID:14681479
- Ptgs1: (TS22, RNA in situ) PMID:14681479
- Hey1: (TS21, RNA in situ) PMID:15618518; (TS27, RNA in situ) PMID:15618518
- Ubox5: (TS17, RNA in situ) PMID:15618518; (TS18, RNA in situ) PMID:15618518
- Pdlim3: (TS21, RNA in situ) PMID:15618518; (TS27, RNA in situ) PMID:15618518
- Ulk1: (TS24, RNA in situ) PMID:15226823
- Tektip1: (TS28, RNA in situ) PMID:15226823
- Itsn1: (TS22, RNA in situ) PMID:14681479
- Dbh: (TS22, RNA in situ) PMID:14681479
- Gabre: (TS22, RNA in situ) PMID:14681479
- Isl2: (TS27, RNA in situ) PMID:15618518; (TS17, RNA in situ) PMID:15618518; 2 more
- Rpp14: (TS22, RNA in situ) PMID:14681479
- Ntf3: (TS22, RNA in situ) PMID:14681479
- Piwil2: (TS17, RNA in situ) PMID:15618518; (TS18, RNA in situ) PMID:15618518
- Cited4: (TS21, RNA in situ) PMID:15618518; (TS27, RNA in situ) PMID:15618518
- Stk38: (TS22, RNA in situ) PMID:14681479
- Rdh1 (retinol dehydrogenase 1 (all trans)): (TS22, RNA in situ) PMID:11562362
- Acadm: (TS22, RNA in situ) PMID:14681479
- Sphkap: (TS24, RNA in situ) PMID:15226823
- Cs: (TS22, RNA in situ) PMID:14681479
- Gria1: (TS22, RNA in situ) PMID:14681479
- Mdk: (TS22, RNA in situ) PMID:14681479
- Ptp4a3: (TS28, RNA in situ) PMID:15226823; (TS24, RNA in situ) PMID:15226823
- Cpe: (TS25, RNA in situ) PMID:14651920; (TS22, RNA in situ) PMID:14681479; 3 more
- Birc3: (TS17, RNA in situ) PMID:15618518; (TS18, RNA in situ) PMID:15618518
- Rdh5: (TS22, RNA in situ) PMID:14681479
- Clybl: (TS22, RNA in situ) PMID:14681479
- Prmt2 (protein arginine N-methyltransferase 2): (TS22, RNA in situ) PMID:14681479
- Gbgt1: (TS22, RNA in situ) PMID:14681479
- Msmo1: (TS22, RNA in situ) PMID:14681479
- Zfp607b: (TS17, RNA in situ) PMID:15618518; (TS18, RNA in situ) PMID:15618518
- Qars1: (TS22, RNA in situ) PMID:14681479
- Polr1b: (TS22, RNA in situ) PMID:14681479
- E2f1: (TS27, RNA in situ) PMID:15618518; (TS21, RNA in situ) PMID:15618518; 1 more
- Efcab14: (TS24, RNA in situ) PMID:15226823
- Zmym3: (TS17, RNA in situ) PMID:15618518
- Cgrrf1: (TS28, RNA in situ) PMID:15226823; (TS17, RNA in situ) PMID:15618518
- Traf4: (TS22, RNA in situ) PMID:14681479
- Pcyt1a: (TS22, RNA in situ) PMID:14681479
- Dnmt1: (TS15, immunohistochemistry) PMID:8896980; (TS22, RNA in situ) PMID:14681479
- Myog: (TS18, RNA in situ) PMID:15618518; (TS17, RNA in situ) PMID:15618518; 1 more
- Zbtb20: (TS22, RNA in situ) PMID:14681479; (TS17, RNA in situ) PMID:15618518; 1 more
- Ldb3: (TS22, RNA in situ) PMID:14681479; (TS17, RNA in situ) PMID:15618518
- Maf: (TS19, RNA in situ) PMID:10383433
- Rnf167: (TS17, RNA in situ) PMID:15618518; (TS16, RNA in situ) PMID:15618518; 1 more
- Mta2: (TS16, RNA in situ) PMID:15618518; (TS24, RNA in situ) PMID:15226823; 3 more
- Cdh1: (TS22, RNA in situ) PMID:14681479
- Ep300 (E1A binding protein p300): (TS24, RNA in situ) PMID:9590171; (TS20, RNA in situ) PMID:9590171; 2 more
- Spic: (TS16, RNA in situ) PMID:15618518; (TS17, RNA in situ) PMID:15618518; 1 more
- Tfam: (TS18, RNA in situ) PMID:15618518; (TS17, RNA in situ) PMID:15618518
- Tfap4: (TS21, RNA in situ) PMID:15618518; (TS19, RNA in situ) PMID:15618518; 1 more
- Sema7a: (TS22, RNA in situ) PMID:14681479
- Sult2b1: (TS22, RNA in situ) PMID:14681479
- Fhl5 (four and a half LIM domains 5): (TS17, RNA in situ) PMID:15618518; (TS18, RNA in situ) PMID:15618518
- Sgo1: (TS22, RNA in situ) PMID:14681479
- Mat1a: (TS22, RNA in situ) PMID:14681479
- Ywhah: (TS22, RNA in situ) PMID:14681479
- Hlx: (TS20, RNA in situ) PMID:24764455
- Tead2: (TS17, RNA in situ) PMID:15618518; (TS21, RNA in situ) PMID:15618518
- Mterf3: (TS17, RNA in situ) PMID:15618518
- Pax5: (TS21, RNA in situ) PMID:15618518; (TS27, RNA in situ) PMID:15618518
- Csgalnact1: (TS22, RNA in situ) PMID:14681479
- E2f3: (TS17, RNA in situ) PMID:15618518; (TS22, RNA in situ) PMID:14681479; 2 more
- Cdh20: (TS22, RNA in situ) PMID:14681479
- Ckmt1: (TS22, RNA in situ) PMID:14681479
- Sgms1: (TS22, RNA in situ) PMID:14681479
- Sertad1: (TS17, RNA in situ) PMID:15618518
- Vezf1: (TS21, RNA in situ) PMID:9986727; (TS21, RNA in situ) PMID:15618518; 2 more
- Nfe2l2: (TS22, RNA in situ) PMID:14681479; (TS21, RNA in situ) PMID:15618518; 1 more
- Dmrt3: (TS21, RNA in situ) PMID:15618518; (TS22, RNA in situ) PMID:14681479
- Sp7: (TS17, RNA in situ) PMID:15618518; (TS27, RNA in situ) PMID:15618518
- Aldh6a1: (TS22, RNA in situ) PMID:14681479
- Prkra: (TS28, RNA in situ) PMID:15226823
- Comt: (TS22, RNA in situ) PMID:14681479
- Dolpp1: (TS22, RNA in situ) PMID:14681479
- Llgl1: (TS22, RNA in situ) PMID:14681479; (TS27, RNA in situ) PMID:15618518; 1 more
- Mafk: (TS27, RNA in situ) PMID:15618518; (TS17, RNA in situ) PMID:15618518
- Tmed2: (TS14, RNA in situ) PMID:20178780
- Bach1: (TS21, RNA in situ) PMID:15618518; (TS22, RNA in situ) PMID:14681479; 1 more
- Kcnj6: (TS22, RNA in situ) PMID:14681479
- Pmm1: (TS22, RNA in situ) PMID:14681479
- Il10rb: (TS22, RNA in situ) PMID:14681479
- Ctf1: (TS15, immunohistochemistry) PMID:8625793; (TS21, RNA in situ) PMID:8755479; 1 more
- Mef2b: (TS21, RNA in situ) PMID:15618518; (TS27, RNA in situ) PMID:15618518; 1 more
- Zfp612: (TS18, RNA in situ) PMID:15618518; (TS17, RNA in situ) PMID:15618518
- Prdm16: (TS21, RNA in situ) PMID:15618518
- Nab2: (TS17, RNA in situ) PMID:15618518
- Cerk: (TS22, RNA in situ) PMID:14681479
- Fgf9: (TS22, RNA in situ) PMID:14681479
- Zfp712: (TS17, RNA in situ) PMID:15618518; (TS18, RNA in situ) PMID:15618518
- Zfp692: (TS18, RNA in situ) PMID:15618518; (TS17, RNA in situ) PMID:15618518
- Adss2: (TS22, RNA in situ) PMID:14681479
- Aldh3a2: (TS22, RNA in situ) PMID:14681479
- Stat5a (signal transducer and activator of transcription 5A): (TS21, RNA in situ) PMID:15618518; (TS17, RNA in situ) PMID:15618518
- Fhl1: (TS22, RNA in situ) PMID:14681479
- Stmn4: (TS22, RNA in situ) PMID:14681479
- Ndufb10: (TS22, RNA in situ) PMID:14681479
- Zfp318: (TS18, RNA in situ) PMID:15618518; (TS17, RNA in situ) PMID:15618518
- Dmtf1: (TS18, RNA in situ) PMID:15618518; (TS17, RNA in situ) PMID:15618518
- Gfap (glial fibrillary acidic protein): (TS26, immunohistochemistry) PMID:7588260; (TS22, RNA in situ) PMID:14681479
- Slc4a8: (TS22, RNA in situ) PMID:14681479
- Twist2: (TS17, RNA in situ) PMID:15618518
- Txnip: (TS22, RNA in situ) PMID:14681479
- Aff2: (TS22, RNA in situ) PMID:14681479
- Thrsp: (TS22, RNA in situ) PMID:14681479
- Sp6 (trans-acting transcription factor 6): (TS18, RNA in situ) PMID:15618518; (TS17, RNA in situ) PMID:15618518
- Atat1: (TS24, RNA in situ) PMID:23275437; (TS24, RNA in situ) PMID:15226823; 1 more
- Hnrnpul2: (TS28, RNA in situ) PMID:15226823; (TS24, RNA in situ) PMID:15226823
- Ndufa5 (NADH:ubiquinone oxidoreductase subunit A5): (TS22, RNA in situ) PMID:14681479
- Zfp629: (TS28, RNA in situ) PMID:15226823; (TS24, RNA in situ) PMID:15226823
- Pou3f4: (TS22, RNA in situ) PMID:14681479; (TS21, RNA in situ) PMID:15618518; 1 more
- Chd8: (TS20, RNA in situ) PMID:30277262
- Helz2: (TS22, RNA in situ) PMID:14681479
- Ing5: (TS17, RNA in situ) PMID:15618518
- Cds2: (TS20, RNA in situ) PMID:9889000
- Irx3: (TS17, RNA in situ) PMID:9817915; (TS21, RNA in situ) PMID:15618518; 3 more
- Zfp709: (TS17, RNA in situ) PMID:15618518
- Cenpk: (TS28, RNA in situ) PMID:15226823
- Bckdha: (TS22, RNA in situ) PMID:14681479
- Nr1d2: (TS17, RNA in situ) PMID:15618518; (TS22, RNA in situ) PMID:14681479
- Gm2a: (TS28, RNA in situ) PMID:15226823
- Abl1: (TS28, RNA in situ) PMID:15226823; (TS22, RNA in situ) PMID:14681479
- Robo3: (TS19, western) PMID:12200151
- Galnt14: (TS22, RNA in situ) PMID:14681479
- Baz1b: (TS17, RNA in situ) PMID:15618518; (TS21, RNA in situ) PMID:15618518
- Spcs1: (TS22, RNA in situ) PMID:14681479
- Fhl2: (TS17, RNA in situ) PMID:15618518
- Timm8b: (TS17, RNA in situ) PMID:15618518; (TS16, RNA in situ) PMID:15618518
- Dpf3: (TS27, RNA in situ) PMID:15618518; (TS21, RNA in situ) PMID:15618518
- Frat2: (TS22, RNA in situ) PMID:14681479
- Chd2 (chromodomain helicase DNA binding protein 2): (TS22, RNA in situ) PMID:14681479
- Pitx2: (TS22, RNA in situ) PMID:14681479; (TS27, RNA in situ) PMID:15618518; 1 more
- Elf4: (TS22, RNA in situ) PMID:14681479; (TS18, RNA in situ) PMID:15618518; 1 more
- Zfp326: (TS21, RNA in situ) PMID:15618518; (TS18, RNA in situ) PMID:15618518; 2 more
- Drg1: (TS22, RNA in situ) PMID:14681479
- Lmf1: (TS15, RNA in situ) PMID:25302068
- Cdca5: (TS22, RNA in situ) PMID:14681479
- Sall1: (TS23, RNA in situ) PMID:21267068
- Ndufa7: (TS22, RNA in situ) PMID:14681479
- Cat: (TS22, RNA in situ) PMID:14681479
- Ugt1a1: (TS22, RNA in situ) PMID:14681479
- Fblim1: (TS27, RNA in situ) PMID:15618518; (TS21, RNA in situ) PMID:15618518; 1 more
- Sufu: (TS17, RNA in situ) PMID:10433824
- Gls: (TS22, RNA in situ) PMID:14681479
- Cdipt: (TS22, RNA in situ) PMID:14681479
- Mccc1: (TS22, RNA in situ) PMID:14681479
- Ubtf: (TS18, RNA in situ) PMID:15618518; (TS17, RNA in situ) PMID:15618518
- Epha7: (TS18, RNA in situ) PMID:8750872; (TS21, RNA in situ) PMID:8750872; 3 more
- Zfp777: (TS18, RNA in situ) PMID:15618518; (TS27, RNA in situ) PMID:15618518; 1 more
- Bhlha9: (TS17, RNA in situ) PMID:15618518; (TS18, RNA in situ) PMID:15618518
- Chga: (TS28, RNA in situ) PMID:15226823
- Cdh6: (TS22, RNA in situ) PMID:14681479
- Atf2: (TS17, RNA in situ) PMID:15618518; (TS21, RNA in situ) PMID:15618518; 1 more
- Ascl5: (TS16, RNA in situ) PMID:15618518; (TS17, RNA in situ) PMID:15618518
- Bdp1 (B double prime 1, subunit of RNA polymerase III transcription initiation factor IIIB): (TS22, RNA in situ) PMID:14681479
- Lrrn2: (TS17, RNA in situ) PMID:18848646
- Igf2bp3: (TS24, RNA in situ) PMID:15226823
- Pcyt1b: (TS22, RNA in situ) PMID:14681479
- Galk2: (TS22, RNA in situ) PMID:14681479
- Kbtbd3: (TS16, RNA in situ) PMID:15618518; (TS17, RNA in situ) PMID:15618518; 1 more
- Zfp369 (zinc finger protein 369): (TS16, RNA in situ) PMID:15618518; (TS17, RNA in situ) PMID:15618518
- Med24: (TS15, knock-in reporter) PMID:12093747; (TS19, knock-in reporter) PMID:12093747
- Gprin1: (TS25, RNA in situ) PMID:18729205; (TS23, RNA in situ) PMID:18729205
- Tpi1: (TS22, RNA in situ) PMID:14681479
- Mpdu1: (TS28, RNA in situ) PMID:15226823
- Alx3: (TS17, RNA in situ) PMID:15618518; (TS22, RNA in situ) PMID:14681479
- Clec11a (C-type lectin domain family 11, member a): (TS28, RNA in situ) PMID:15226823
- Iars2: (TS22, RNA in situ) PMID:14681479
- Urod: (TS22, RNA in situ) PMID:14681479
- Klf5: (TS17, RNA in situ) PMID:15618518
- Tgfa: (TS28, RNA in situ) PMID:15226823
- Fam120a: (TS24, RNA in situ) PMID:15226823
- Slc47a1: (TS22, RNA in situ) PMID:14681479
- Pknox1: (TS17, RNA in situ) PMID:15618518; (TS21, RNA in situ) PMID:15618518; 1 more
- Cant1: (TS22, RNA in situ) PMID:14681479
- Ell: (TS15, RNA in situ) PMID:9037066
- Zmynd8 (zinc finger, MYND-type containing 8): (TS17, RNA in situ) PMID:15618518; (TS18, RNA in situ) PMID:15618518
- Slc6a9: (TS28, RNA in situ) PMID:15226823
- Pip4k2b: (TS22, RNA in situ) PMID:14681479
- Zzz3: (TS17, RNA in situ) PMID:15618518
- Acaa2: (TS22, RNA in situ) PMID:14681479
- Mir124a-2: (TS17, RNA in situ) PMID:16369549; (TS20, RNA in situ) PMID:20558326
- Hopx: (TS18, RNA in situ) PMID:15618518; (TS21, RNA in situ) PMID:15618518; 1 more
- Cdc42ep4: (TS24, RNA in situ) PMID:15226823
- Hlf: (TS22, RNA in situ) PMID:14681479
- Zfp111: (TS18, RNA in situ) PMID:15618518; (TS16, RNA in situ) PMID:15618518
- B4gat1: (TS22, RNA in situ) PMID:14681479
- Tiam2: (TS24, RNA in situ) PMID:10364228; (TS22, RNA in situ) PMID:10364228
- Mif: (TS22, RNA in situ) PMID:14681479
- Melk: (TS22, RNA in situ) PMID:14681479
- Sfrp5: (TS22, RNA in situ) PMID:14681479
- Glrx2: (TS22, RNA in situ) PMID:14681479
- Pik3cd (phosphatidylinositol-4,5-bisphosphate 3-kinase catalytic subunit delta): (TS22, RNA in situ) PMID:14681479
- Tlcd2 (TLC domain containing 2): (TS28, RNA in situ) PMID:15226823
- Fbl: (TS28, RNA in situ) PMID:15226823
- Tph1: (TS22, RNA in situ) PMID:17182745
- Wnt1: (TS19, RNA in situ) PMID:21172336; (TS15, RNA in situ) PMID:1360404; 7 more
- Sem1: (TS24, RNA in situ) PMID:15226823; (TS22, RNA in situ) PMID:14681479
- Ddit3: (TS28, RNA in situ) PMID:15226823; (TS27, RNA in situ) PMID:15618518; 2 more
- Zfp472: (TS18, RNA in situ) PMID:15618518; (TS16, RNA in situ) PMID:15618518
- Zfp740 (zinc finger protein 740): (TS21, RNA in situ) PMID:15618518; (TS17, RNA in situ) PMID:15618518
- Parp8: (TS23, RNA in situ) PMID:21267068
- Shroom1: (TS22, RNA in situ) PMID:14681479
- Nsdhl: (TS28, RNA in situ) PMID:21129721; (TS22, RNA in situ) PMID:14681479
- Pou6f1: (TS22, RNA in situ) PMID:34321999; (TS27, RNA in situ) PMID:15618518; 2 more
- Baz1a: (TS21, RNA in situ) PMID:15618518; (TS17, RNA in situ) PMID:15618518; 1 more
- Id4: (TS21, RNA in situ) PMID:15618518; (TS21, RNA in situ) PMID:15328020
- Cox7b: (TS22, RNA in situ) PMID:14681479
- Pdzd8: (TS24, RNA in situ) PMID:15226823
- Hoxd12: (TS19, RNA in situ) PMID:9733096; (TS18, RNA in situ) PMID:15618518; 1 more
- Eif3f: (TS17, RNA in situ) PMID:15618518
- Syt3 (synaptotagmin III): (TS22, RNA in situ) PMID:14681479
- Cartpt: (TS24, RNA in situ) PMID:15226823
- Nadsyn1: (TS22, RNA in situ) PMID:14681479
- Atp6v1h: (TS22, RNA in situ) PMID:14681479; (TS23, RNA in situ) PMID:21267068
- Zkscan3: (TS21, RNA in situ) PMID:15618518; (TS17, RNA in situ) PMID:15618518; 1 more
- Zfp239: (TS17, RNA in situ) PMID:15618518
- Cdkn1a: (TS22, RNA in situ) PMID:14681479
- Pak3: (TS28, RNA in situ) PMID:15226823
- Gbx2: (TS21, RNA in situ) PMID:15618518; (TS27, RNA in situ) PMID:15618518; 1 more
- Fut9: (TS21, RNA in situ) PMID:15328020
- Dab1: (TS22, RNA in situ) PMID:14681479
- Cdh3: (TS22, RNA in situ) PMID:14681479
- Six4: (TS17, RNA in situ) PMID:15618518; (TS21, RNA in situ) PMID:15618518
- Phf19: (TS17, RNA in situ) PMID:15618518; (TS16, RNA in situ) PMID:15618518
- Syne1 (spectrin repeat containing, nuclear envelope 1): (TS22, RNA in situ) PMID:14681479
- H2ax (H2A.X variant histone): (TS24, RNA in situ) PMID:15226823
- Xbp1 (X-box binding protein 1): (TS17, RNA in situ) PMID:15618518; (TS27, RNA in situ) PMID:15618518; 1 more
- Lef1: (TS22, RNA in situ) PMID:14681479; (TS21, RNA in situ) PMID:15618518; 1 more
- Nos3: (TS14, immunohistochemistry) PMID:9237484; (TS24, immunohistochemistry) PMID:9237484; 4 more
- Brdt: (TS17, RNA in situ) PMID:15618518
- Trim33: (TS17, RNA in situ) PMID:15618518
- Cadm3: (TS28, RNA in situ) PMID:15939374
- Klhl25: (TS24, RNA in situ) PMID:15226823
- Rbl1: (TS17, RNA in situ) PMID:9150384
- Gabrb2 (gamma-aminobutyric acid type A receptor subunit beta 2): (TS22, RNA in situ) PMID:14681479
- Zfp322a: (TS17, RNA in situ) PMID:15618518
- Zfp715 (zinc finger protein 715): (TS17, RNA in situ) PMID:15618518
- Pik3r3: (TS22, RNA in situ) PMID:14681479
- Crx: (TS22, RNA in situ) PMID:14681479; (TS21, RNA in situ) PMID:15618518; 2 more
- Emx2 (empty spiracles homeobox 2): (TS21, RNA in situ) PMID:15618518; (TS14, RNA in situ) PMID:1352754; 2 more
- Zbtb6: (TS21, RNA in situ) PMID:15618518; (TS27, RNA in situ) PMID:15618518; 1 more
- Trim44: (TS17, RNA in situ) PMID:15618518
- Lasp1: (TS17, RNA in situ) PMID:15618518; (TS27, RNA in situ) PMID:15618518; 2 more
- Gpr88: (TS22, RNA in situ) PMID:14681479
- Setdb2: (TS22, RNA in situ) PMID:14681479
- Hesx1: (TS17, RNA in situ) PMID:15618518; (TS18, RNA in situ) PMID:15618518; 1 more
- Ntmt1: (TS21, RNA in situ) PMID:39349721; (TS20, RNA in situ) PMID:39349721
- Nr0b1: (TS17, RNA in situ) PMID:15618518; (TS27, RNA in situ) PMID:15618518; 3 more
- Basp1: (TS23, immunohistochemistry) PMID:14701728
- Maz: (TS22, RNA in situ) PMID:14681479; (TS17, RNA in situ) PMID:9986727; 1 more
- Cox5b-ps: (TS22, RNA in situ) PMID:14681479
- Lrp6: (TS28, RNA in situ) PMID:15226823; (TS22, RNA in situ) PMID:14681479
- Syt10: (TS22, RNA in situ) PMID:14681479
- Hoxc8: (TS20, RNA in situ); (TS22, RNA in situ) PMID:14681479; 1 more
- Acsl3: (TS22, RNA in situ) PMID:14681479
- Polr1c: (TS22, RNA in situ) PMID:14681479
- Hnf4g: (TS21, RNA in situ) PMID:15618518; (TS17, RNA in situ) PMID:15618518; 1 more
- Lhx8: (TS22, RNA in situ) PMID:14681479; (TS17, RNA in situ) PMID:15618518; 3 more
- Vax2: (TS20, RNA in situ) PMID:9817915; (TS17, RNA in situ) PMID:9817915; 1 more
- Cpt1a: (TS22, RNA in situ) PMID:14681479
- Tlx2: (TS14, RNA in situ) PMID:9176491; (TS21, RNA in situ) PMID:15618518; 1 more
- Impdh1: (TS28, RNA in situ) PMID:15226823
- Ptpn6: (TS21, RT-PCR) PMID:7804149
- Pafah1b3: (TS22, RNA in situ) PMID:14681479
- Zfp26: (TS17, RNA in situ) PMID:15618518
- Isx (intestine specific homeobox): (TS17, RNA in situ) PMID:15618518
- Cyc1: (TS22, RNA in situ) PMID:14681479
- Nr1i3: (TS16, RNA in situ) PMID:15618518; (TS17, RNA in situ) PMID:15618518; 1 more
- Gcnt2: (TS22, RNA in situ) PMID:14681479
- Clk1 (CDC-like kinase 1): (TS24, RNA in situ) PMID:15226823
- Map2k6: (TS22, RNA in situ) PMID:14681479
- Pik3r4: (TS28, RNA in situ) PMID:15226823
- Ccnd3: (TS24, RNA in situ) PMID:15226823
- Mageh1: (TS22, RNA in situ) PMID:14681479
- Por: (TS22, RNA in situ) PMID:14681479
- Bcl3: (TS17, RNA in situ) PMID:15618518
- Hoxd11: (TS22, RNA in situ) PMID:14681479; (TS18, RNA in situ) PMID:15618518; 4 more
- Gtf3c1: (TS17, RNA in situ) PMID:15618518
- Gins1: (TS22, RNA in situ) PMID:14681479
- Degs1: (TS22, RNA in situ) PMID:14681479
- Ccdc47: (TS24, RNA in situ) PMID:15226823
- Pip5k1a: (TS22, RNA in situ) PMID:14681479
- Ntrk3: (TS22, RNA in situ) PMID:14681479
- Zfp24: (TS17, RNA in situ) PMID:15618518; (TS21, RNA in situ) PMID:15618518
- Xiap: (TS17, RNA in situ) PMID:15618518
- Barx2: (TS21, RNA in situ) PMID:15618518; (TS27, RNA in situ) PMID:15618518
- Esr1 (estrogen receptor 1 (alpha)): (TS17, RNA in situ) PMID:15618518; (TS22, RNA in situ) PMID:14681479; 2 more
- Bex3: (TS21, RNA in situ) PMID:33100228
- Chrm4: (TS22, RNA in situ) PMID:14681479
- Gck: (TS22, RNA in situ) PMID:14681479
- Tm7sf2: (TS22, RNA in situ) PMID:14681479
- Fabp7: (TS22, northern) PMID:8161459; (TS28, RNA in situ) PMID:15226823; 3 more
- Nefm (neurofilament, medium polypeptide): (TS15, immunohistochemistry) PMID:9256345; (TS17, immunohistochemistry) PMID:12736208; 1 more
- Ednrb: (TS17, RNA in situ) PMID:26238476
- Chdh: (TS22, RNA in situ) PMID:14681479
- Rpl23: (TS28, RNA in situ) PMID:15226823
- Pdxk: (TS22, RNA in situ) PMID:14681479; (TS28, RNA in situ) PMID:15226823
- Pck2: (TS22, RNA in situ) PMID:14681479
- Gad1 (glutamate decarboxylase 1): (TS22, RNA in situ) PMID:14681479
- Fgf14: (TS22, RNA in situ) PMID:14681479
- E2f4: (TS19, RNA in situ) PMID:9376316; (TS22, RNA in situ) PMID:14681479; 1 more
- Lipg: (TS22, RNA in situ) PMID:14681479
- Il6st: (TS19, immunohistochemistry) PMID:12097503
- Zfp263 (zinc finger protein 263): (TS17, RNA in situ) PMID:15618518
- Rbm26: (TS17, RNA in situ) PMID:15618518; (TS18, RNA in situ) PMID:15618518
- Naga: (TS22, RNA in situ) PMID:14681479
- Trem2: (TS27, RNA in situ) PMID:18404378; (TS28, RNA in situ) PMID:18404378
- Hao2: (TS22, RNA in situ) PMID:14681479
- Fyttd1: (TS23, RNA in situ) PMID:21267068
- Mgat4b: (TS22, RNA in situ) PMID:14681479
- Dad1: (TS22, RNA in situ) PMID:14681479
- Irx1: (TS27, RNA in situ) PMID:15618518; (TS22, RNA in situ) PMID:14681479; 1 more
- Ak4: (TS22, RNA in situ) PMID:14681479
- Gstm1: (TS22, RNA in situ) PMID:14681479
- Hoxd1: (TS21, RNA in situ) PMID:15618518; (TS27, RNA in situ) PMID:15618518
- Zfp846: (TS18, RNA in situ) PMID:15618518; (TS17, RNA in situ) PMID:15618518
- Polr3k: (TS21, RNA in situ) PMID:15618518; (TS22, RNA in situ) PMID:14681479; 2 more
- Kdm1b (lysine (K)-specific demethylase 1B): (TS22, RNA in situ) PMID:14681479
- Dusp9: (TS22, RNA in situ) PMID:14681479
- Gpx3: (TS22, RNA in situ) PMID:14681479
- Nme7: (TS22, RNA in situ) PMID:14681479
- Mir7-1: (TS22, RNA in situ) PMID:22186137
- Erh: (TS22, RNA in situ) PMID:14681479
- Alx1: (TS17, RNA in situ) PMID:15618518
- Slc18a2 (solute carrier family 18 (vesicular monoamine), member 2): (TS22, RNA in situ) PMID:14681479
- Tmem222: (TS28, RNA in situ) PMID:15226823; (TS24, RNA in situ) PMID:15226823
- Pspc1: (TS22, RNA in situ) PMID:23308148; (TS20, RNA in situ) PMID:23308148
- Naip6: (TS17, RNA in situ) PMID:15618518
- Qki: (TS15, RNA in situ) PMID:8589716
- Kmt2c: (TS17, RNA in situ) PMID:15618518; (TS21, RNA in situ) PMID:16459028
- Zfp449: (TS17, RNA in situ) PMID:15618518
- B3gat1: (TS20, RNA in situ) PMID:15939374; (TS22, RNA in situ) PMID:14681479; 1 more
- Itga4 (integrin alpha 4): (TS22, RNA in situ) PMID:14681479
- Epsti1: (TS28, RNA in situ) PMID:15226823
- Nr4a3: (TS18, RNA in situ) PMID:15618518; (TS17, RNA in situ) PMID:15618518; 2 more
- Prdx6: (TS22, RNA in situ) PMID:14681479
- Atp8a1: (TS22, RNA in situ) PMID:14681479; (TS25, RNA in situ) PMID:11015572; 1 more
- Hsd3b6: (TS22, RNA in situ) PMID:14681479
- Runx1 (runt related transcription factor 1): (TS27, RNA in situ) PMID:15618518; (TS22, RNA in situ) PMID:14681479; 3 more
- Acsl5: (TS22, RNA in situ) PMID:14681479
- Eomes: (TS22, RNA in situ) PMID:14681479
- Mbd1: (TS21, RNA in situ) PMID:15618518; (TS17, RNA in situ) PMID:15618518
- Smc6: (TS28, RNA in situ) PMID:15226823
- Adipor1: (TS24, RNA in situ) PMID:15226823; (TS28, RNA in situ) PMID:15226823
- Stat6: (TS17, RNA in situ) PMID:15618518
- Ccnq: (TS28, RNA in situ) PMID:15226823
- Igsf9: (TS28, RNA in situ) PMID:15226823
- Mir103-2: (TS20, RNA in situ) PMID:20558326
- Foxk1: (TS27, RNA in situ) PMID:15618518; (TS17, RNA in situ) PMID:15618518; 2 more
- Ctps1: (TS22, RNA in situ) PMID:14681479
- Man2b1: (TS22, RNA in situ) PMID:14681479
- Sp4 (trans-acting transcription factor 4): (TS22, RNA in situ) PMID:8660867; (TS18, RNA in situ) PMID:15618518; 2 more
- Wdfy3: (TS28, RNA in situ) PMID:15226823
- Btg2: (TS28, RNA in situ) PMID:15226823; (TS16, immunohistochemistry) PMID:10200315; 1 more
- Ncam2: (TS22, RNA in situ) PMID:14681479
- Wdr6: (TS28, RNA in situ) PMID:15226823
- Hmbs: (TS22, RNA in situ) PMID:14681479
- Smarcc1: (TS24, RNA in situ) PMID:11604513; (TS21, RNA in situ) PMID:15618518; 3 more
- Asah1: (TS22, RNA in situ) PMID:14681479
- Lcor: (TS17, RNA in situ) PMID:15618518; (TS21, RNA in situ) PMID:15618518
- Mtpn: (TS22, RNA in situ) PMID:14681479
- Pou5f2: (TS27, RNA in situ) PMID:15618518; (TS21, RNA in situ) PMID:15618518
- Tgm3: (TS22, RNA in situ) PMID:14681479
- Zfp687: (TS17, RNA in situ) PMID:15618518; (TS18, RNA in situ) PMID:15618518
- Med1: (TS15, RNA in situ) PMID:9325263
- Emp1: (TS21, immunohistochemistry) PMID:10521561; (TS23, immunohistochemistry) PMID:10521561; 1 more
- Rarb: (TS21, RNA in situ) PMID:15618518; (TS17, RNA in situ) PMID:15618518; 1 more
- Agk: (TS22, RNA in situ) PMID:14681479
- Npdc1: (TS28, RNA in situ) PMID:15226823
- Fars2: (TS22, RNA in situ) PMID:14681479
- Ndel1: (TS22, RNA in situ) PMID:14681479
- Nrip1: (TS22, RNA in situ) PMID:14681479
- Zfx: (TS18, RNA in situ) PMID:15618518; (TS17, RNA in situ) PMID:15618518
- Nup98: (TS28, RNA in situ) PMID:15226823
- Rnf103: (TS17, RNA in situ) PMID:15618518
- Rnf141: (TS17, RNA in situ) PMID:15618518
- Slc9a8: (TS22, RNA in situ) PMID:14681479
- Hexb: (TS22, RNA in situ) PMID:14681479
- Mdh2: (TS22, RNA in situ) PMID:14681479
- Slc25a19: (TS28, RNA in situ) PMID:15226823
- Prickle3 (prickle planar cell polarity protein 3): (TS17, RNA in situ) PMID:15618518; (TS21, RNA in situ) PMID:15618518; 1 more
- Thap3: (TS17, RNA in situ) PMID:15618518; (TS16, RNA in situ) PMID:15618518
- Col16a1: (TS28, RNA in situ) PMID:15226823
- Elp2: (TS28, RNA in situ) PMID:15226823
- Nt5m: (TS22, RNA in situ) PMID:14681479
- Etfdh: (TS22, RNA in situ) PMID:14681479
- Zfp37: (TS17, RNA in situ) PMID:15618518
- Hmgcs2: (TS22, RNA in situ) PMID:14681479
- Tut1: (TS18, RNA in situ) PMID:15618518; (TS17, RNA in situ) PMID:15618518
- Rfpl4: (TS17, RNA in situ) PMID:15618518
- Tor1b: (TS26, western) PMID:20015956; (TS25, western) PMID:20015956
- Zranb2: (TS17, RNA in situ) PMID:15618518; (TS18, RNA in situ) PMID:15618518
- Aatf: (TS22, RNA in situ) PMID:14681479; (TS17, RNA in situ) PMID:15618518; 1 more
- Pkm: (TS22, RNA in situ) PMID:17626619; (TS22, RNA in situ) PMID:14681479
- Apoe: (TS22, RNA in situ) PMID:14681479
- Gabbr1: (TS28, RNA in situ) PMID:15226823
- Atp6ap1 (ATPase, H+ transporting, lysosomal accessory protein 1): (TS22, RNA in situ) PMID:14681479
- Setmar: (TS22, RNA in situ) PMID:14681479
- Grhpr: (TS22, RNA in situ) PMID:14681479
- Pkd2: (TS20, RNA in situ) PMID:10781953
- Tmeff1: (TS22, RNA in situ) PMID:14681479
- Zbtb11: (TS18, RNA in situ) PMID:15618518; (TS17, RNA in situ) PMID:15618518
- Mgp (matrix Gla protein): (TS22, RNA in situ) PMID:14681479
- Gsx1: (TS21, RNA in situ) PMID:15618518; (TS22, RNA in situ) PMID:14681479; 1 more
- Rps6ka2: (TS22, RNA in situ) PMID:14681479
- Phc1: (TS17, RNA in situ) PMID:10653359; (TS17, RNA in situ) PMID:15618518; 4 more
- Pax2: (TS17, RNA in situ) PMID:15618518; (TS17, RNA in situ) PMID:15366017; 5 more
- Setd7: (TS22, RNA in situ) PMID:14681479
- Mis18a: (TS22, RNA in situ) PMID:14681479
- Minpp1: (TS22, RNA in situ) PMID:14681479
- Ap2b1: (TS22, RNA in situ) PMID:14681479
- Lamtor3: (TS28, RNA in situ) PMID:15226823
- Cdc25b: (TS25, RNA in situ) PMID:7635051; (TS21, RNA in situ) PMID:7635051
- Prkdc: (TS28, RNA in situ) PMID:15226823
- Zscan21: (TS21, RNA in situ) PMID:15618518; (TS17, RNA in situ) PMID:15618518
- Tcea2 (transcription elongation factor A (SII), 2): (TS17, RNA in situ) PMID:15618518
- Zfp212: (TS17, RNA in situ) PMID:15618518; (TS16, RNA in situ) PMID:15618518
- Gfpt1: (TS22, RNA in situ) PMID:14681479
- Nmnat2: (TS22, RNA in situ) PMID:14681479
- Hes1: (TS21, RNA in situ) PMID:15618518; (TS27, RNA in situ) PMID:15618518
- Smim48: (TS28, RNA in situ) PMID:15226823; (TS24, RNA in situ) PMID:15226823
- Fzd8: (TS22, RNA in situ) PMID:14681479
- Fabp5: (TS24, RNA in situ) PMID:15226823
- Ablim1: (TS16, RNA in situ) PMID:15618518; (TS17, RNA in situ) PMID:15618518; 1 more
- Sox11: (TS20, knock-in reporter) PMID:15254231; (TS20, RNA in situ) PMID:18403418; 6 more
- Arid3b (AT-rich interaction domain 3B): (TS18, RNA in situ) PMID:15618518; (TS17, RNA in situ) PMID:15618518; 2 more
- Dctd: (TS22, RNA in situ) PMID:14681479
- Trim69: (TS17, RNA in situ) PMID:15618518
- Sox14: (TS27, RNA in situ) PMID:15618518; (TS21, RNA in situ) PMID:15618518
- Fgfr1: (TS22, RNA in situ) PMID:14681479; (TS24, RNA in situ) PMID:15226823
- Gstm2: (TS22, RNA in situ) PMID:14681479
- Mthfd1: (TS22, RNA in situ) PMID:14681479
- Prdm1: (TS17, RNA in situ) PMID:15618518
- Hgs: (TS24, RNA in situ) PMID:15226823; (TS17, immunohistochemistry) PMID:37573008; 1 more

Identifier: EMAPA:16470
Parent terms: part of nervous system
Child terms with annotated genes: future spinal cord (2704); central nervous system ganglion (3855); tail central nervous system (99); brain (11319); central nervous system nerve (17); spinal cord (6370); meninges (2225); floor plate (432); central nervous system roof plate (1959); central nervous system vascular element (197); ventricular layer (3842); neural plate (500); white matter (379); primitive meninges (11); gray matter (7457); ependyma (133); neuraxis flexure (4); alar plate (5440); basal plate (2795); glia limitans (1)
